Thermus thermophilus HB8: curated Gene Ontology annotations
Source: UniProt-GOA
Evidence codes: EXP inferred from experiment; IDA direct assay; IGC genomic context; IMP mutant phenotype; IPI physical interaction; ISS sequence or structural similarity; NAS non-traceable author statement; TAS traceable author statement

DNA repair (biological process, GO:0006281)
- udgb (Type-5 uracil-DNA glycosylase): involved in, IDA PMID:24838246; involved in, IDA PMID:17870091
- udg (Type-4 uracil-DNA glycosylase): involved in, IDA PMID:14556741

asparaginyl-tRNA aminoacylation (biological process, GO:0006421)
- asnS (Asparagine--tRNA ligase): involved in, IDA PMID:8706760

biotin biosynthetic process (biological process, GO:0009102)
- TTHA1582 (8-amino-7-oxononanoate synthase/2-amino-3-ketobutyrate coenzyme A ligase): involved in, IDA PMID:18071260

geranylgeranyl diphosphate biosynthetic process (biological process, GO:0033386)
- TTHA0013 (Geranylgeranyl diphosphate synthetase): involved in, IDA PMID:23493556

glycogen biosynthetic process (biological process, GO:0005978)
- TTHA1902 (1,4-alpha-glucan branching enzyme TTHA1902): involved in, IDA PMID:21097495

glycyl-tRNA aminoacylation (biological process, GO:0006426)
- glyQS (Glycine--tRNA ligase): involved in, IDA PMID:10064708

lactate transport (biological process, GO:0015727)
- TTHA0766 (Lactate-binding periplasmic protein TTHA0766): involved in, IDA PMID:19631222

magnesium ion transport (biological process, GO:0015693)
- mgtE (Magnesium transporter MgtE): involved in, NAS PMID:17700703

menaquinone biosynthetic process (biological process, GO:0009234)
- mqnB (Futalosine hydrolase): involved in, IDA PMID:19420717

negative regulation of DNA-templated transcription (biological process, GO:0045892)
- TTHA1719 (Copper-sensing transcriptional repressor CsoR): involved in, IDA PMID:20395270

phosphorylation (biological process, GO:0016310)
- kdgK (2-dehydro-3-deoxygluconokinase): involved in, IDA PMID:15210349

polyamine biosynthetic process (biological process, GO:0006596)
- speE (Polyamine aminopropyltransferase): involved in, IDA PMID:15983049

positive regulation of DNA-templated transcription (biological process, GO:0045893)
- TTHA1359 (Transcriptional regulator SdrP): involved in, IDA PMID:18699868; involved in, IDA PMID:21054499
- TTHA1437 (Cyclic AMP receptor protein): involved in, IDA PMID:17369302

positive regulation of gene expression (biological process, GO:0010628)
- TTHA1437: involved in, IMP PMID:17369302

propionate catabolic process (biological process, GO:0019543)
- acoA (Aconitate hydratase A): involved in, TAS PMID:23106124

proteolysis (biological process, GO:0006508)
- TTHA0270 (Thermostable carboxypeptidase 1): involved in, IDA PMID:19544567

response to oxidative stress (biological process, GO:0006979)
- TTHA1359: involved in, IMP PMID:18699868

ribosomal small subunit assembly (biological process, GO:0000028)
- era (GTPase Era): involved in, IDA PMID:15866174

spermidine biosynthetic process (biological process, GO:0008295)
- TTHA1129 (N(1)-aminopropylagmatine ureohydrolase): involved in, IMP PMID:15983049

tRNA dihydrouridine synthesis (biological process, GO:0002943)
- dus (tRNA-dihydrouridine(20/20a) synthase): involved in, NAS PMID:22123979

tRNA guanine ribose methylation (biological process, GO:0002938)
- trmH (tRNA (guanosine(18)-2'-O)-methyltransferase): involved in, IDA PMID:11918670

tricarboxylic acid cycle (biological process, GO:0006099)
- acoA: involved in, TAS PMID:23106124

cell outer membrane (cellular component, GO:0009279)
- slpA (Outer membrane protein SlpA): located in, ISS

cytoplasm (cellular component, GO:0005737)
- rsmB (Ribosomal RNA small subunit methyltransferase B): located in, ISS
- rsmF (Ribosomal RNA small subunit methyltransferase F): located in, ISS
- TTHA1329 (Glutamine synthetase): located in, ISS
- pilB (Type IV pilus assembly ATPase PilB): located in, ISS
- asnS: located in, IDA PMID:8706760
- pfkA2 (ATP-dependent 6-phosphofructokinase 2): located in, ISS

glycine-tRNA ligase complex (cellular component, GO:0009345)
- glyQS: part of, IDA PMID:10064708

periplasmic space (cellular component, GO:0042597)
- TTHA0766: located in, ISS

plasma membrane (cellular component, GO:0005886)
- TTHA0794 (Type IV pilus assembly protein PilC): located in, ISS
- mgtE: located in, EXP PMID:17700703; located in, EXP PMID:25367295; located in, EXP PMID:19798051

protein-DNA complex (cellular component, GO:0032993)
- TTHA1719: part of, EXP PMID:20395270

tripartite ATP-independent periplasmic transporter complex (cellular component, GO:0031317)
- TTHA0766: part of, IGC PMID:19631222

1,4-alpha-glucan branching enzyme activity (molecular function, GO:0003844)
- TTHA1902: enables, IDA PMID:21097495

2-dehydro-3-deoxygluconokinase activity (molecular function, GO:0008673)
- kdgK: enables, IDA PMID:15210349

2-methylisocitrate dehydratase activity (molecular function, GO:0047456)
- acoA: enables, ISS

3-hydroxyacyl-CoA dehydratase activity (molecular function, GO:0018812)
- TTHA0550 (Putative enoyl-CoA hydratase): enables, ISS

4 iron, 4 sulfur cluster binding (molecular function, GO:0051539)
- acoA: enables, ISS
- udgb: enables, IDA PMID:17870091
- udg: enables, IDA PMID:14556741

4-hydroxy-2-oxovalerate aldolase activity (molecular function, GO:0008701)
- TTHB246 (4-hydroxy-2-oxovalerate aldolase): enables, EXP PMID:22316175

6-phosphofructokinase activity (molecular function, GO:0003872)
- pfkA2: enables, EXP PMID:1830879

8-amino-7-oxononanoate synthase activity (molecular function, GO:0008710)
- TTHA1582: enables, IDA PMID:18071260

ATP binding (molecular function, GO:0005524)
- glyQS: enables, IDA PMID:10064708
- TTHA0604 (Long-chain-fatty-acid--CoA ligase): enables, IDA PMID:15145952
- kdgK: enables, IDA PMID:15210349

ATP hydrolysis activity (molecular function, GO:0016887)
- dnaA (Chromosomal replication initiator protein DnaA): enables, EXP PMID:10835275
- ruvB (Holliday junction branch migration complex subunit RuvB): enables, EXP PMID:10485292

CTP synthase activity (molecular function, GO:0003883)
- pyrG (CTP synthase): enables, EXP PMID:15296735

DNA binding (molecular function, GO:0003677)
- TTHA1359: enables, IDA PMID:18699868; enables, IDA PMID:21054499
- TTHA1437: enables, IDA PMID:17369302
- TTHB099 (Transcriptional regulator LdrP): enables, ISS

DNA negative supercoiling activity (molecular function, GO:0034335)
- gyrB (DNA gyrase subunit B): enables, IDA PMID:11850422
- gyrA (DNA gyrase subunit A): enables, IDA PMID:11850422

DNA polymerase activity (molecular function, GO:0034061)
- polA (DNA polymerase I, thermostable): enables, ISS

DNA-binding transcription activator activity (molecular function, GO:0001216)
- TTHA1359: enables, IDA PMID:18699868; enables, IDA PMID:21054499

DNA-binding transcription factor activity (molecular function, GO:0003700)
- TTHA1437: enables, IDA PMID:17369302
- TTHB099: enables, ISS

DNA-binding transcription repressor activity (molecular function, GO:0001217)
- TTHA1719: enables, EXP PMID:20395270

FMN binding (molecular function, GO:0010181)
- dus: enables, IDA PMID:22123979

L-aspartate:2-oxoglutarate transaminase activity (molecular function, GO:0004069)
- aspC (Aspartate/prephenate aminotransferase): enables, EXP PMID:8907187; enables, EXP PMID:25070637

L-aspartate:prephenate transaminase activity (molecular function, GO:0033853)
- aspC: enables, EXP PMID:25070637; enables, EXP PMID:30771275

L-lactate dehydrogenase (NAD+) activity (molecular function, GO:0004459)
- ldh (L-lactate dehydrogenase): enables, EXP PMID:17936781

NADP binding (molecular function, GO:0050661)
- aroE (Shikimate dehydrogenase (NADP(+))): enables, IDA PMID:17825835

O-acetylhomoserine sulfhydrylase activity (molecular function, GO:0051009)
- oah2 (O-acetyl-L-homoserine sulfhydrylase 2): enables, EXP PMID:15215603
- oah1 (O-acetyl-L-homoserine sulfhydrylase 1): enables, EXP PMID:11566369

O-succinylbenzoate synthase activity (molecular function, GO:0043748)
- TTHA0874 (N-succinylamino acid racemase): enables, EXP PMID:24872444

aconitate hydratase activity (molecular function, GO:0003994)
- acoA: enables, IDA PMID:23106124; enables, ISS

agmatine aminopropyltransferase activity (molecular function, GO:0043919)
- speE: enables, IDA PMID:21458463; enables, EXP PMID:15983049

asparagine-tRNA ligase activity (molecular function, GO:0004816)
- asnS: enables, IDA PMID:8706760

branched-chain 2-oxo acid dehydrogenase activity (molecular function, GO:0003863)
- TTHA0229 (2-oxoisovalerate dehydrogenase subunit alpha): enables, ISS
- TTHA0230 (2-oxoisovalerate dehydrogenase subunit beta): enables, ISS

cAMP binding (molecular function, GO:0030552)
- TTHA1437: enables, IDA PMID:17369302

calcium ion binding (molecular function, GO:0005509)
- TTHA0766: enables, IDA PMID:19631222

crossover junction DNA endonuclease activity (molecular function, GO:0008821)
- ruvC (Crossover junction endodeoxyribonuclease RuvC): enables, EXP PMID:31506434; enables, EXP PMID:23118486; enables, EXP PMID:23980027

cysteine-S-conjugate beta-lyase activity (molecular function, GO:0047804)
- TTHA1620 (Cystathionine beta-lyase): enables, EXP PMID:15893507

deaminated base DNA N-glycosylase activity (molecular function, GO:0097506)
- udgb: enables, IDA PMID:24838246; enables, IDA PMID:17870091

dephospho-CoA kinase activity (molecular function, GO:0004140)
- coaE (Dephospho-CoA kinase): enables, EXP PMID:15526298

flavin reductase (NADH) activity (molecular function, GO:0036382)
- TTHA0961 (4-hydroxyphenylacetate 3-monooxygenase, reductase component): enables, EXP PMID:17729270

geranylgeranyl diphosphate synthase activity (molecular function, GO:0004311)
- TTHA0013: enables, IDA PMID:23493556

glutamine synthetase activity (molecular function, GO:0004356)
- TTHA1329: enables, EXP PMID:15893507

glycine C-acetyltransferase activity (molecular function, GO:0008890)
- TTHA1582: enables, IDA PMID:18071260

glycine binding (molecular function, GO:0016594)
- glyQS: enables, IDA PMID:10064708

glycine-tRNA ligase activity (molecular function, GO:0004820)
- glyQS: enables, IDA PMID:10064708; enables, EXP PMID:9490048

homoisocitrate dehydrogenase activity (molecular function, GO:0047046)
- hicd (Isocitrate/homoisocitrate dehydrogenase): enables, EXP PMID:21813504

hydrolase activity, acting on carbon-nitrogen (but not peptide) bonds, in linear amidines (molecular function, GO:0016813)
- TTHA1129: enables, IMP PMID:20675472

hydrolase activity, hydrolyzing N-glycosyl compounds (molecular function, GO:0016799)
- mqnB: enables, IDA PMID:19420717

identical protein binding (molecular function, GO:0042802)
- glyQS: enables, IDA PMID:10064708
- TTHA1131 (Roadblock/LAMTOR2 domain-containing protein): enables, IPI with UniProtKB:Q5SJ83 PMID:21847100
- TTHB023 (HTH tetR-type domain-containing protein): enables, IPI with UniProtKB:Q53WD9 PMID:22753056
- clpB (Chaperone protein ClpB): enables, IPI with UniProtKB:Q9RA63 PMID:14567920; enables, IPI with UniProtKB:Q9RA63 PMID:21554542; enables, IPI with UniProtKB:Q9RA63 PMID:22348341
- mgtE: enables, IPI with UniProtKB:Q5SMG8 PMID:17700703
- TTHA1799 (N-acetyltransferase domain-containing protein): enables, IPI with UniProtKB:Q5SHD1 PMID:19278648
- leuB (3-isopropylmalate dehydrogenase): enables, IPI with UniProtKB:Q5SIY4 PMID:25211160; enables, IPI with UniProtKB:Q5SIY4 PMID:25497013
- TTHA0604: enables, IDA PMID:15145952

isocitrate dehydrogenase (NAD+) activity (molecular function, GO:0004449)
- hicd: enables, ISS

isocitrate dehydrogenase (NADP+) activity (molecular function, GO:0004450)
- icd (Isocitrate dehydrogenase [NADP]): enables, ISS

long-chain fatty acid-CoA ligase activity (molecular function, GO:0004467)
- TTHA0604: enables, IDA PMID:15145952

mRNA 3'-UTR binding (molecular function, GO:0003730)
- acoA: enables, ISS

mRNA binding (molecular function, GO:0003729)
- acoA: enables, ISS

magnesium ion binding (molecular function, GO:0000287)
- glyQS: enables, IDA PMID:10064708
- mgtE: enables, IDA PMID:17700703
- TTHA0604: enables, IDA PMID:15145952
- TTHB029 (Carbohydrate deacetylase): enables, IDA PMID:18177738

metallocarboxypeptidase activity (molecular function, GO:0004181)
- TTHA0270: enables, IDA PMID:19544567

nucleotide binding (molecular function, GO:0000166)
- kdgK: enables, IDA PMID:15210349

phosphotransferase activity, alcohol group as acceptor (molecular function, GO:0016773)
- TTHA1179 (Probable ketoamine kinase TTHA1179): enables, IDA PMID:17681011

proline-tRNA ligase activity (molecular function, GO:0004827)
- proS (Proline--tRNA ligase): enables, EXP PMID:12013438; enables, EXP PMID:12130657

protein binding (molecular function, GO:0005515)
- atpB (V-type ATP synthase beta chain): enables, IPI with UniProtKB:Q56403 PMID:19779483; enables, IPI with UniProtKB:Q56403 PMID:19893485
- TTHA1132 (Probable gliding protein mglA): enables, IPI with UniProtKB:Q5SJ83 PMID:21847100
- TTHA1131: enables, IPI with UniProtKB:Q5SJ82 PMID:21847100
- atpE (V-type ATP synthase subunit E): enables, IPI with UniProtKB:Q5SIT5 PMID:20173764; enables, IPI with UniProtKB:Q5SIT5 PMID:31439765
- TTHA0229: enables, IPI with UniProtKB:Q5SLR3 PMID:15033367
- clpB: enables, IPI with UniProtKB:P02668 PMID:22348341
- TTHA1279 (V-type ATP synthase, subunit (VAPC-THERM)): enables, IPI with UniProtKB:P74901 PMID:20173764; enables, IPI with UniProtKB:P74901 PMID:31439765
- prmA (Ribosomal protein L11 methyltransferase): enables, IPI with UniProtKB:P36238 PMID:18611379
- groES (Co-chaperonin GroES): enables, IPI with UniProtKB:Q5SLM2 PMID:19217399
- rpoC (DNA-directed RNA polymerase subunit beta'): enables, IPI with UniProtKB:Q5SHR6 PMID:21124318; enables, IPI with UniProtKB:Q5SHR6 PMID:23374340
- rpoA (DNA-directed RNA polymerase subunit alpha): enables, IPI with UniProtKB:Q8RQE8 PMID:21124318; enables, IPI with UniProtKB:Q8RQE8 PMID:23374340; enables, IPI with UniProtKB:Q53W63 PMID:27284196
- atpA (V-type ATP synthase alpha chain): enables, IPI with UniProtKB:Q56404 PMID:19779483; enables, IPI with UniProtKB:Q56404 PMID:19893485
- TTHB099: enables, IPI with UniProtKB:Q5SHR6 PMID:27284196
- TTHA0230: enables, IPI with UniProtKB:Q5SLR4 PMID:15033367
- groEL (Chaperonin GroEL): enables, IPI with UniProtKB:P61493 PMID:19217399

protein dimerization activity (molecular function, GO:0046983)
- glyQS: enables, IDA PMID:7556056

protein homodimerization activity (molecular function, GO:0042803)
- TTHA0766: enables, IDA PMID:19631222
- TTHA1359: enables, IDA PMID:18699868
- mgtE: enables, IPI with UniProtKB:Q5SMG8 PMID:17700703
- TTHA1437: enables, IDA PMID:17369302
- TTHA0604: enables, IDA PMID:15145952
- TTHB099: enables, IDA PMID:22383301

protein-ribulosamine 3-kinase activity (molecular function, GO:0102193)
- TTHA1179: enables, EXP PMID:17681011

pyridoxal phosphate binding (molecular function, GO:0030170)
- TTHA1582: enables, ISS

ribosomal small subunit binding (molecular function, GO:0043024)
- era: enables, IDA PMID:15866174

sequence-specific DNA binding (molecular function, GO:0043565)
- TTHA1437: enables, IDA PMID:17369302

small ribosomal subunit rRNA binding (molecular function, GO:0070181)
- era: enables, IDA PMID:15866174

spermine synthase activity (molecular function, GO:0016768)
- speE: enables, EXP PMID:21458463

tRNA (guanine(18)-2'-O-ribose)-methyltransferase activity (molecular function, GO:0141100)
- trmH: enables, EXP PMID:11918670; enables, EXP PMID:23867454; enables, EXP PMID:20053984

tRNA binding (molecular function, GO:0000049)
- dus: enables, IDA PMID:22123979

tRNA dihydrouridine synthase activity (molecular function, GO:0017150)
- dus: enables, NAS PMID:22123979

thermospermine synthase activity (molecular function, GO:0010487)
- speE: enables, IDA PMID:21458463

transcription cis-regulatory region binding (molecular function, GO:0000976)
- TTHA1719: enables, EXP PMID:20395270
- TTHA1437: enables, IDA PMID:17369302

uracil DNA N-glycosylase activity (molecular function, GO:0004844)
- udg: enables, IDA PMID:14556741; enables, EXP PMID:12000829

zinc ion binding (molecular function, GO:0008270)
- TTHA0766: enables, IDA PMID:19631222
- TTHA0270: enables, IDA PMID:19544567
